Relations of Homo sapiens TMEM174 in curated interaction databases, through Pathway Commons

TMEM174 interacts with BAG3 (IntAct/BioGRID) [PMID 23824909, 32296183]; CACNB2 (IntAct/BioGRID) [PMID 32296183]; CMTM7 (IntAct/BioGRID) [PMID 32296183]; CYSRT1 (IntAct/BioGRID) [PMID 32296183]; EMD (IntAct/BioGRID) [PMID 32296183]; HECW2 (BioGRID) [PMID 33961781]; KLF11 (IntAct) [PMID 32814053]; KRT31 (IntAct/BioGRID) [PMID 32296183]; KRT34 (IntAct/BioGRID) [PMID 32296183]; MAL (IntAct/BioGRID) [PMID 32296183]; NEDD4 (BioGRID) [PMID 33961781]; NEDD4L (BioGRID) [PMID 33961781]; PLLP (IntAct/BioGRID) [PMID 32296183]; SEC22A (IntAct/BioGRID) [PMID 32296183]; SGTA (IntAct/BioGRID) [PMID 21516116, 25416956, 32296183]; TOM1L1 (BioGRID) [PMID 33961781]; TRAF7 (BioGRID) [PMID 33961781]; WDR44 (BioGRID) [PMID 33961781].